Organism: Homo sapiens
Source: ChEA3 tissue library, urinary
Content: genes co-expressed with the factor in samples of this tissue

Co-expressed genes (300):
SNRPFP1, RPS23P8, TBX21, RP11-425L10.1, WAS, APOBEC3C, SH3KBP1, MTCO1P24, RP11-43D4.2, FASLG, TENT4B, CCL4, CTC-398G3.1, EOMES, CCL4L2, TIGIT, GMFG, RP11-12M9.3, CTA-276O3.4, GZMA, TRAC, RAC2, CCL8, AC092933.3, CD37,
RPL10P3, TRBC1, SCML4, AC016739.2, SIT1, TRBC2, HCST, SNX20, RP11-40C6.2, GNAI2, SIRPG, CXCR3, GZMK, XCL2, PLEK, CD8B, IFNG, TRGC2, IGHG3, RP11-345J4.6, FCRL6, MTND4P24, GPSM3, MTND6P4, IGHGP,
TAGAP, PIM2, RP5-1174J21.1, TPSAB1, CPNE2, CTSW, RPL7P9, BCL11B, ORAI1, IGLC1, CMTM7, AC008759.1, HDC, PIK3CD, LTB, TPSB2, RP11-253E3.1, RP11-277P12.6, CXCR4, CRTAM, CD8A, CCDC74BP1, RP5-1099D15.1, ADCYAP1, CD40LG,
HCLS1, BCL2A1, EVI2A, CTD-2184D3.1, CD3D, FYB1, CLEC9A, RP11-692N5.2, DCD, MTND6P3, RPS3AP6, RGS10, CH17-8C20.5, STK10, RP11-302F12.1, NR4A2, SOCS1, RP11-51F16.8, CXCL13, RPL18AP3, CD2, KLRF1, RP11-563H6.1, CD247, EIF1P3,
PLK3, RP11-771F20.1, CD69, ALOX5AP, IGLC7, CD79A, PPP1R18, EVI2B, LRRC25, RUNX3, MS4A2, XCL1, RGCC, GGTA1P, FICD, BTG1, IGHG4, RPL35AP4, NKG7, RPL23AP59, MTCO1P3, MYO1G, SH2D1A, RASA3, RPL34P34,
MTND4LP1, CTD-2320J21.1, RPL41P2, TAOK3, RP11-328L11.1, GZMM, MTND4P13, RP11-174N3.4, MTCO2P2, RPL7P2, GIMAP1, RP11-36C20.1, CDH13, RP11-67P15.1, RP5-1052M9.1, MAX, RP11-234N17.1, RHOG, AC005786.3, HMGB1P22, SRGN, AC008065.1, RP11-254B13.4, TIMM8BP2, AC012671.2,
MS4A7, BTF3P11, CD3G, LST1, RPL32P14, CD3E, ACKR1, ARHGAP30, RP11-761N21.2, CPNE5, CD4, SLAMF6, PPIAL4E, SLC25A28, MARCHF4, GIMAP5, RPS20P14, RP11-404E12.1, AC009245.3, GIMAP7, RP11-655G22.2, RP11-34P1.2, CTLA4, BTF3P14, PIK3CG,
CYCSP45, CD274, HLA-DOA, RP11-230C9.1, AF277315.13, CALHM6, KLF2, BTF3P9, APBB1IP, IGFLR1, ROBO2P1, BTK, AL645728.1, PRR5L, RHOA, GDF5, SLC15A3, LPXN, RP11-283C24.2, PTPRCAP, IGHV7-34-1, CTC-505O3.1, RP13-93L13.2, HLA-DPB1, RGS1,
IL2RB, NRROS, CD52, APOBEC3H, CTB-159G17.3, RP11-24C14.1, RPL26P19, SH3BGRL3, ARL2BPP6, CLEC4A, OR12D2, IGLC6, COX7CP1, CIMIP2A, FGFBP2, CTB-47B8.1, AC092066.6, GIMAP2, ATP5F1EP2, SOCS3, AC079767.3, NCR3, ARHGAP9, AC019084.7, TM6SF1,
ZNF366, BTN3A2, CTD-2287O16.1, PTK2B, TRBV3-1, FMNL1, HCK, HLA-DRB3, SPI1, MBNL1, FCER1G, RP11-49K24.6, GLCCI1, SIGLEC7, SH2D3C, NDEL1, TNFSF13B, CD180, TYROBP, HLA-DRB1, BACC1, RTN3P1, ANKRD36P1, ACTN1, BTN3A1,
RP1-22N22.1, PRF1, CLEC1A, HLA-DPA2, MTND1P23, RP11-120J4.1, SAMD3, AC025750.5, CD300E, DERL3, DOCK2, MS4A4A, FGR, CCR5, PIP4K2A, CTD-2555K7.1, RRAGC, ACTBL2, GPR18, CTD-2528L19.3, KLRK1, NCF4, IGHV1-68, C1QA, IGLC2,
PLEKHO2, CCDC152, RP11-162A23.5, RIN3, ARHGAP31, HERPUD2, KIF21B, RAB4B, NKX2-6, SHC1P2, GFRAL, IL2RG, RP11-478C6.4, PES1P2, APOBEC3D, RP11-244J10.1, CHRAC1, RP11-480I12.2, IGKC, CTD-2086L14.1, CTA-242H14.1, AC007347.1, RP11-372E1.1, BMS1P8, RPS19P1

Transcription factor: POU2F2 (POU class 2 homeobox 2)
